Organism: Homo sapiens
Source: Human Phenotype Ontology gene annotations

Genes with this phenotype in their diseases (110):
- ADAMTSL1 (ADAMTS like 1): Microcephaly-facial dysmorphism-ocular anomalies-multiple congenital anomalies syndrome (ORPHA:521445, frequent)
- ADAMTSL4 (ADAMTS like 4): ectopia lentis et pupillae (OMIM:225200, 1/10)
- ALDH1A3 (aldehyde dehydrogenase 1 family member A3): isolated microphthalmia 8 (OMIM:615113, 1/3)
- ALG12 (ALG12 alpha-1,6-mannosyltransferase): ALG12-congenital disorder of glycosylation (OMIM:607143); ALG12-CDG (ORPHA:79324, occasional)
- ALMS1 (ALMS1 centrosome and basal body associated protein): Severe early-childhood-onset retinal dystrophy (ORPHA:364055, occasional)
- ARL6IP6 (ARF like GTPase 6 interacting protein 6): Cutis marmorata telangiectatica congenita (ORPHA:1556, frequent)
- B3GALNT2 (beta-1,3-N-acetylgalactosaminyltransferase 2): Walker-Warburg syndrome (ORPHA:899, very frequent); muscular dystrophy-dystroglycanopathy (congenital with brain and eye anomalies), type a, 11 (OMIM:615181, 1/7)
- B4GAT1 (beta-1,4-glucuronyltransferase 1): Walker-Warburg syndrome (ORPHA:899, very frequent)
- BCOR (BCL6 corepressor): Oculofaciocardiodental syndrome (ORPHA:2712, occasional); microphthalmia, syndromic 2 (OMIM:300166, occasional)
- BEST1 (bestrophin 1): retinitis pigmentosa 50 (OMIM:613194); autosomal dominant vitreoretinochoroidopathy (OMIM:193220)
- BMP4 (bone morphogenetic protein 4): Stickler syndrome type 2 (ORPHA:90654, very frequent)
- CABP4 (calcium binding protein 4): Severe early-childhood-onset retinal dystrophy (ORPHA:364055, occasional)
- CACNA1F (calcium voltage-gated channel subunit alpha1 F): X-linked cone-rod dystrophy 3 (OMIM:300476, occasional)
- CAPN5 (calpain 5): CAPN5-related vitreoretinopathy (OMIM:193235)
- CBS (cystathionine beta-synthase): Homocystinuria due to cystathionine beta-synthase deficiency (ORPHA:394, occasional); classic homocystinuria (OMIM:236200, 1/3)
- CCND1 (cyclin D1): Von Hippel-Lindau disease (ORPHA:892, very rare)
- CHRDL1 (chordin like 1): isolated congenital megalocornea (OMIM:309300, occasional)
- CHST14 (carbohydrate sulfotransferase 14): Musculocontractural Ehlers-Danlos syndrome (ORPHA:2953, frequent); Ehlers-Danlos syndrome, musculocontractural type 1 (OMIM:601776)
- COL11A1 (collagen type XI alpha 1 chain): Stickler syndrome type 2 (OMIM:604841, 17/31); Marshall syndrome (OMIM:154780); Marshall syndrome (ORPHA:560, frequent); 1 more
- COL11A2 (collagen type XI alpha 2 chain): Autosomal recessive otospondylomegaepiphyseal dysplasia (ORPHA:1427)
- COL18A1 (collagen type XVIII alpha 1 chain): Knobloch syndrome (ORPHA:1571, very frequent); Knobloch syndrome 1 (OMIM:267750, 18/28)
- COL2A1 (collagen type II alpha 1 chain): Spondyloepiphyseal dysplasia congenita (ORPHA:94068, occasional); Kniest dysplasia (OMIM:156550); Stickler syndrome type 1 (ORPHA:90653, very frequent); 5 more
- COL4A1 (collagen type IV alpha 1 chain): Walker-Warburg syndrome (ORPHA:899, very frequent)
- COL9A1 (collagen type IX alpha 1 chain): Autosomal recessive Stickler syndrome (ORPHA:250984, occasional)
- COL9A2 (collagen type IX alpha 2 chain): Stickler syndrome, type 5 (OMIM:614284, 8/8); Autosomal recessive Stickler syndrome (ORPHA:250984, occasional)
- COL9A3 (collagen type IX alpha 3 chain): Autosomal recessive Stickler syndrome (ORPHA:250984, occasional)
- CRPPA (CDP-L-ribitol pyrophosphorylase A): Walker-Warburg syndrome (ORPHA:899, very frequent); muscular dystrophy-dystroglycanopathy (congenital with brain and eye anomalies), type A, 7 (OMIM:614643, 1/6)
- CTNNB1 (catenin beta 1): exudative vitreoretinopathy 7 (OMIM:617572)
- DAG1 (dystroglycan 1): Walker-Warburg syndrome (ORPHA:899, very frequent)
- DNMT3B (DNA methyltransferase 3 beta): Facioscapulohumeral dystrophy (ORPHA:269, occasional)
- DSE (dermatan sulfate epimerase): Musculocontractural Ehlers-Danlos syndrome (ORPHA:2953, frequent)
- DUX4 (double homeobox 4): Facioscapulohumeral dystrophy (ORPHA:269, occasional)
- DUX4L1 (double homeobox 4 like 1 (pseudogene)): Facioscapulohumeral dystrophy (ORPHA:269, occasional)
- DYRK1A (dual specificity tyrosine phosphorylation regulated kinase 1A): DYRK1A-related intellectual disability syndrome due to 21q22.13q22.2 microdeletion (ORPHA:268261, very rare); Intellectual disability syndrome due to a DYRK1A point mutation (ORPHA:464311, very rare)
- ESAM (endothelial cell adhesion molecule): neurodevelopmental disorder with intracranial hemorrhage, seizures, and spasticity (OMIM:620371, 1/1)
- FAS (Fas cell surface death receptor): Vogt-Koyanagi-Harada disease (ORPHA:3437, frequent)
- FBN1 (fibrillin 1): ectopia lentis 1, isolated, autosomal dominant (OMIM:129600, 7/44); Marfan syndrome (OMIM:154700); Stiff skin syndrome (ORPHA:2833, occasional)
- FKRP (fukutin related protein): muscular dystrophy-dystroglycanopathy (congenital with brain and eye anomalies), type A1 (OMIM:236670); Walker-Warburg syndrome (ORPHA:899, very frequent); Congenital muscular dystrophy with cerebellar involvement (ORPHA:370959, very rare); 1 more
- FKTN (fukutin): muscular dystrophy-dystroglycanopathy (congenital with brain and eye anomalies), type A1 (OMIM:236670); Walker-Warburg syndrome (ORPHA:899, very frequent); muscular dystrophy-dystroglycanopathy (congenital with brain and eye anomalies), type A, 4 (OMIM:253800)
- FOXE3 (forkhead box E3): Congenital primary aphakia (ORPHA:83461, frequent)
- FRG1 (FSHD region gene 1): Facioscapulohumeral dystrophy (ORPHA:269, occasional)
- FZD4 (frizzled class receptor 4): exudative vitreoretinopathy 1 (OMIM:133780, 6/16)
- FZD5 (frizzled class receptor 5): microphthalmia/coloboma 11 (OMIM:620731, 1/8)
- GMPPB (GDP-mannose pyrophosphorylase B): Congenital muscular dystrophy with cerebellar involvement (ORPHA:370959, very rare)
- GNA11 (G protein subunit alpha 11): Cutis marmorata telangiectatica congenita (ORPHA:1556, frequent)
- GNAQ (G protein subunit alpha q): Sturge-Weber syndrome (ORPHA:3205, occasional)
- GZF1 (GDNF inducible zinc finger protein 1): joint laxity, short stature, and myopia (OMIM:617662, 2/5)
- HLA-A (major histocompatibility complex, class I, A): Birdshot chorioretinopathy (ORPHA:179, occasional)
- HLA-DRB1 (major histocompatibility complex, class II, DR beta 1): Vogt-Koyanagi-Harada disease (ORPHA:3437, frequent)
- HMX1 (H6 family homeobox 1): oculoauricular syndrome (OMIM:612109, 1/3)
- HYAL2 (hyaluronidase 2): Muggenthaler-Chowdhury-Chioza syndrome (OMIM:621063, 1/1)
- IKBKG (inhibitor of nuclear factor kappa B kinase regulatory subunit gamma): Incontinentia pigmenti (ORPHA:464, occasional); incontinentia pigmenti (OMIM:308300, 2/11)
- IPO8 (importin 8): VISS syndrome (OMIM:619472, 2/12)
- KCNJ13 (potassium inwardly rectifying channel subfamily J member 13): Severe early-childhood-onset retinal dystrophy (ORPHA:364055, occasional); snowflake vitreoretinal degeneration (OMIM:193230, 3/14)
- KIF11 (kinesin family member 11): Microcephaly-chorioretinopathy-lymphedema syndrome (ORPHA:2526, occasional); microcephaly with or without chorioretinopathy, lymphedema, or impaired intellectual development (OMIM:152950)
- LAMB2 (laminin subunit beta 2): Pierson syndrome (OMIM:609049, 1/4); LAMB2-related infantile-onset nephrotic syndrome (OMIM:614199, 5/9)
- LARGE1 (LARGE xylosyl- and glucuronyltransferase 1): muscular dystrophy-dystroglycanopathy (congenital with brain and eye anomalies), type A1 (OMIM:236670); Walker-Warburg syndrome (ORPHA:899, very frequent)
- LCA5 (lebercilin LCA5): Severe early-childhood-onset retinal dystrophy (ORPHA:364055, occasional)
- LOXL3 (lysyl oxidase like 3): myopia 28, autosomal recessive (OMIM:619781, 2/3); Autosomal recessive Stickler syndrome (ORPHA:250984, occasional)
- LRAT (lecithin retinol acyltransferase): Severe early-childhood-onset retinal dystrophy (ORPHA:364055, occasional)
- LRP2 (LDL receptor related protein 2): Donnai-Barrow syndrome (ORPHA:2143, frequent); Donnai-Barrow syndrome (OMIM:222448, 2/21)
- LRP5 (LDL receptor related protein 5): exudative vitreoretinopathy 1 (OMIM:133780, 6/16); osteoporosis-pseudoglioma syndrome (OMIM:259770, 4/4); Osteoporosis-pseudoglioma syndrome (ORPHA:2788, frequent)
- LRP6 (LDL receptor related protein 6): (OMIM:621268)
- MAF (MAF bZIP transcription factor): cataract 21 multiple types (OMIM:610202, occasional)
- MFRP (membrane frizzled-related protein): nanophthalmos 2 (OMIM:609549, 1/5)
- NDP (norrin cystine knot growth factor NDP): Norrie disease (OMIM:310600, 2/2); Coats disease (ORPHA:190, frequent); Norrie disease (ORPHA:649, frequent); 1 more
- NHEJ1 (non-homologous end joining factor 1): Microphthalmia/Coloboma 13 (OMIM:620968, 1/1)
- NHS (NHS actin remodeling regulator): Nance-Horan syndrome (ORPHA:627, occasional)
- NRCAM (neuronal cell adhesion molecule): neurodevelopmental disorder with neuromuscular and skeletal abnormalities (OMIM:619833, 1/8)
- NSMCE2 (NSE2 SUMO ligase component of SMC5/6 complex): Seckel syndrome 10 (OMIM:617253, 1/2); Microcephalic primordial dwarfism-insulin resistance syndrome (ORPHA:436182, occasional)
- OTX2 (orthodenticle homeobox 2): Severe early-childhood-onset retinal dystrophy (ORPHA:364055, occasional); syndromic microphthalmia type 5 (OMIM:610125, 1/1)
- P3H2 (prolyl 3-hydroxylase 2): myopia, high, with cataract and vitreoretinal degeneration (OMIM:614292, 4/13)
- P4HA2 (prolyl 4-hydroxylase subunit alpha 2): myopia 25, autosomal dominant (OMIM:617238, 1/9)
- PAK2 (p21 (RAC1) activated kinase 2): Knobloch syndrome (ORPHA:1571, very frequent); Knobloch syndrome 2 (OMIM:618458, 2/2)
- PAX2 (paired box 2): renal coloboma syndrome (OMIM:120330, occasional)
- PAX6 (paired box 6): Morning glory disc anomaly (ORPHA:35737, occasional); coloboma of optic nerve (OMIM:120430)
- PLOD1 (procollagen-lysine,2-oxoglutarate 5-dioxygenase 1): Ehlers-Danlos syndrome, kyphoscoliotic type 1 (OMIM:225400); Kyphoscoliotic Ehlers-Danlos syndrome due to lysyl hydroxylase 1 deficiency (ORPHA:1900, occasional)
- POMGNT1 (protein O-linked mannose N-acetylglucosaminyltransferase 1 (beta 1,2-)): Walker-Warburg syndrome (ORPHA:899, very frequent); Congenital muscular dystrophy with cerebellar involvement (ORPHA:370959, very rare)
- POMGNT2 (protein O-linked mannose N-acetylglucosaminyltransferase 2 (beta 1,4-)): Walker-Warburg syndrome (ORPHA:899, very frequent)
- POMK (protein O-mannose kinase): Walker-Warburg syndrome (ORPHA:899, very frequent); Congenital muscular dystrophy with cerebellar involvement (ORPHA:370959, very rare)
- POMT1 (protein O-mannosyltransferase 1): muscular dystrophy-dystroglycanopathy (congenital with brain and eye anomalies), type A1 (OMIM:236670); Walker-Warburg syndrome (ORPHA:899, very frequent); Congenital muscular dystrophy with cerebellar involvement (ORPHA:370959, very rare)
- POMT2 (protein O-mannosyltransferase 2): muscular dystrophy-dystroglycanopathy (congenital with brain and eye anomalies), type A1 (OMIM:236670); Walker-Warburg syndrome (ORPHA:899, very frequent); Congenital muscular dystrophy with cerebellar involvement (ORPHA:370959, very rare)
- PRDM5 (PR/SET domain 5): Brittle cornea syndrome (ORPHA:90354, occasional)
- PRPH2 (peripherin 2): Severe early-childhood-onset retinal dystrophy (ORPHA:364055, occasional)
- PTBP1 (polypyrimidine tract binding protein 1): STAD syndrome (OMIM:621495, 1/25)
- PTEN (phosphatase and tensin homolog): Proteus-like syndrome (ORPHA:2969, frequent)
- PTPN22 (protein tyrosine phosphatase non-receptor type 22): Vogt-Koyanagi-Harada disease (ORPHA:3437, frequent)
- RAI1 (retinoic acid induced 1): Smith-Magenis syndrome (ORPHA:819, occasional); Smith-Magenis syndrome (OMIM:182290, occasional)
- RPE65 (retinoid isomerohydrolase RPE65): Severe early-childhood-onset retinal dystrophy (ORPHA:364055, occasional)
- RS1 (retinoschisin 1): X-linked retinoschisis (ORPHA:792, occasional); X-linked retinoschisis (OMIM:312700, 26/86)
- RXYLT1 (ribitol xylosyltransferase 1): Walker-Warburg syndrome (ORPHA:899, very frequent)
- SETD2 (SET domain containing 2, histone lysine methyltransferase): Rabin-Pappas syndrome (OMIM:620155, 5/10)
- SIX6 (SIX homeobox 6): colobomatous optic disc-macular atrophy-chorioretinopathy syndrome (OMIM:212550, 1/2)
- SMCHD1 (structural maintenance of chromosomes flexible hinge domain containing 1): Facioscapulohumeral dystrophy (ORPHA:269, occasional)
- SPATA7 (spermatogenesis associated 7): Severe early-childhood-onset retinal dystrophy (ORPHA:364055, occasional)
- TENM3 (teneurin transmembrane protein 3): microphthalmia, isolated, with coloboma 9 (OMIM:615145)
- TINF2 (TERF1 interacting nuclear factor 2): Revesz syndrome (ORPHA:3088, frequent)
- TRAPPC2 (trafficking protein particle complex subunit 2): Spondyloepiphyseal dysplasia tarda (ORPHA:93284)
- TRPM3 (transient receptor potential cation channel subfamily M member 3): cataract 50 with or without glaucoma (OMIM:620253, 3/29)
- TUB (TUB bipartite transcription factor): retinal dystrophy and obesity (OMIM:616188, 1/1)
- TUBGCP6 (tubulin gamma complex component 6): microcephaly and chorioretinopathy 1 (OMIM:251270)
- UBAP1L (ubiquitin associated protein 1 like): Zeitz-Han retinal dystrophy (OMIM:621558, 1/1)
- VCAN (versican): Wagner disease (ORPHA:898, frequent)
- VHL (von Hippel-Lindau tumor suppressor): Von Hippel-Lindau disease (ORPHA:892, very rare)
- XRCC4 (X-ray repair cross complementing 4): Microcephalic primordial dwarfism-insulin resistance syndrome (ORPHA:436182, occasional)
- XYLT2 (xylosyltransferase 2): spondylo-ocular syndrome (OMIM:605822, 2/4); Spondylo-ocular syndrome (ORPHA:85194, very frequent)
- YAP1 (Yes1 associated transcriptional regulator): Uveal coloboma-cleft lip and palate-intellectual disability (ORPHA:1473, occasional)
- ZFX (zinc finger protein X-linked): intellectual developmental disorder, X-linked, syndromic 37 (OMIM:301118, 1/18)
- ZNF408 (zinc finger protein 408): exudative vitreoretinopathy 6 (OMIM:616468, 2/6)
- ZNF469 (zinc finger protein 469): Brittle cornea syndrome (ORPHA:90354, occasional)

Genes in whose patients this phenotype was looked for and not seen (2):
- SETD2 : autosomal dominant intellectual developmental disorder 70 (OMIM:620157, 0/3)
- EMILIN1 (elastin microfibril interfacer 1): arterial tortuosity-bone fragility syndrome (OMIM:620908, 0/3)

Further genes annotated to more specific terms (11):
- MAX (MYC associated transcriptional regulator X)
- CFH (complement factor H)
- IMPG1 (interphotoreceptor matrix proteoglycan 1)
- ATOH7 (atonal bHLH transcription factor 7)
- CTC1 (CST telomere replication complex component 1)
- AKT1 (AKT serine/threonine kinase 1)
- EFEMP1 (EGF-like fibulin extracellular matrix protein 1)
- TSPAN12 (tetraspanin 12)
- CFI (complement factor I)
- IGFBP7 (insulin like growth factor binding protein 7)
- IMPG2 (interphotoreceptor matrix proteoglycan 2)

Phenotype: Retinal detachment
Separation of the inner layers of the retina (neural retina) from the pigment epithelium.
Identifier: HP:0000541
Synonyms: Detached retina
Parent terms: is a Abnormal retinal morphology
Child terms with annotated genes: Retinal nonattachment (6); Tractional retinal detachment (8); Rhegmatogenous retinal detachment (17); Serous retinal detachment (13)
